# GO0050681 androgen receptor binding

Organism: Mus musculus
Source: miEAA, miRWalk GO mature

microRNAs (22):
mmu-miR-503-5p, mmu-miR-124-3p, mmu-miR-541-5p, mmu-mir-132, mmu-miR-26a-5p, mmu-miR-223-3p, mmu-miR-149-5p, mmu-miR-136-5p, mmu-miR-34b-5p, mmu-miR-9-5p, mmu-miR-24-3p, mmu-miR-30e-5p, mmu-miR-132-3p, mmu-miR-362-5p, mmu-miR-425-5p, mmu-miR-758-3p, mmu-miR-15a-5p, mmu-miR-17-5p, mmu-miR-324-3p, mmu-miR-7b-5p, mmu-miR-297a-5p, mmu-miR-181a-5p
